GO term: Golgi disassembly
Species: Homo sapiens
Database: Gene Ontology annotations
Description: A cellular process that results in the breakdown of a Golgi apparatus that contributes to Golgi inheritance.
Identifier: GO:0090166
Synonyms: Golgi apparatus disassembly
Parent terms: is a Golgi organization; is a organelle disassembly; part of Golgi inheritance
Aspect: biological process
Evidence codes: IBA biological aspect of ancestor; IDA direct assay; IEA electronic annotation; ISS sequence or structural similarity

Genes annotated directly (5):
- CDK1 (cyclin dependent kinase 1): involved in, ISS; IEA
- GOLGA2 (golgin A2): involved in, ISS
- PLK3 (polo like kinase 3): involved in, IDA PMID:14980500; IDA PMID:19103756; IBA
- STX5 (syntaxin 5): involved in, IDA PMID:16081076
- VRK1 (VRK serine/threonine kinase 1): involved in, IDA PMID:19103756
